# cutis laxa with severe pulmonary, gastrointestinal and urinary anomalies

Organism: Homo sapiens
Source: GenCC gene-disease validity submissions

Genes (1):
- LTBP4 (latent transforming growth factor beta binding protein 4): strong (autosomal recessive, Ambry Genetics); strong (autosomal recessive, Genomics England PanelApp); strong (autosomal recessive, Labcorp Genetics (formerly Invitae)) PMID:343782 PMID:12208849; supportive (autosomal recessive, Orphanet) PMID:19836010 PMID:22829427; 1 more

Identifier: MONDO:0013170
